Set: MP_ABSENT_HINDLIMB_BUDS
Species: Mus musculus
Database: MSigDB 2026.2.Mm, Mammalian Phenotype Ontology
Description: absence or loss of the limb bud that normally develops into a hindlimb (usually the leg or back limb in mammalian species)
Exact source: MP:0013168

Members (5):
Aldh1a2, Mecom, Rbl2, Sirt1, T
